GO term: EARP complex
Species: Rattus norvegicus
Database: Gene Ontology annotations
Description: A quatrefoil tethering complex required for endocytic recycling.
Identifier: GO:1990745
Parent terms: is a protein-containing complex; part of recycling endosome
Aspect: cellular component
Evidence codes: IBA biological aspect of ancestor; IEA electronic annotation; ISO sequence orthology; ISS sequence or structural similarity

Genes annotated directly (5):
- Eipr1 (EARP complex and GARP complex interacting protein 1): colocalizes with, ISS; IEA | part of, ISO
- Vps50 (VPS50 subunit of EARP/GARPII complex): part of, IEA; ISS; IBA; ISO
- Vps51 (VPS51 subunit of GARP complex): part of, IBA; IEA; ISO
- Vps52 (VPS52 subunit of GARP complex): part of, ISS; IEA; ISO
- Vps53 (VPS53 subunit of GARP complex): part of, IEA; ISO
